# Lung_Hou10_17genes

Organism: Homo sapiens
Source: GeneSigDB
Tissue: Lung
Study organism: Human
Platform: affy_U133Plus2
Source paper: PMID 20421987, TableS61

Table S6. NSCLC patient survival signature

Genes (15):
ADH1C BNC1 RP11-356J5.12 RNASE7 EGFR TMEM52B DGKH MYNN EIF5AL1 COX8C HSD17B3 ENPP2 CPT1A NOS1 XPO7
